Gene set: DG(14:0/0:0/20:4n6)
Species: Homo sapiens
Database: Harmonizome dataset HMDB Metabolites of Enzymes
Link: http://www.hmdb.ca/metabolites/HMDB55971
Set type: metabolite
Association: protein-metabolite associations by manual literature curation
Measurement: association by literature curation

Genes (108):
- AWAT1 (acyl-CoA wax alcohol acyltransferase 1)
- LIPE (lipase E, hormone sensitive type)
- CDC42BPA (CDC42 binding protein kinase alpha)
- PRKCG (protein kinase C gamma)
- PRKD1 (protein kinase D1)
- RASGRP2 (RAS guanyl releasing protein 2)
- PLCB2 (phospholipase C beta 2)
- CHPT1 (choline phosphotransferase 1)
- LIPG (lipase G, endothelial type)
- TRPC3 (transient receptor potential cation channel subfamily C member 3)
- RAF1 (Raf-1 proto-oncogene, serine/threonine kinase)
- DGKK (diacylglycerol kinase kappa)
- ARHGAP45 (Rho GTPase activating protein 45)
- ROCK2 (Rho associated coiled-coil containing protein kinase 2)
- DGKH (diacylglycerol kinase eta)
- PLPP2 (phospholipid phosphatase 2)
- AKAP13 (A-kinase anchoring protein 13)
- PLCD1 (phospholipase C delta 1)
- RASGRP1 (RAS guanyl releasing protein 1)
- RASGRP4 (RAS guanyl releasing protein 4)
- PLCD4 (phospholipase C delta 4)
- LIPC (lipase C, hepatic type)
- PRKCA (protein kinase C alpha)
- DGKI (diacylglycerol kinase iota)
- CDC42BPG (CDC42 binding protein kinase gamma)
- STAC3 (SH3 and cysteine rich domain 3)
- PRKCZ (protein kinase C zeta)
- PNLIPRP1 (pancreatic lipase related protein 1)
- PNLIPRP2 (pancreatic lipase related protein 2 (gene/pseudogene))
- PLEKHM3 (pleckstrin homology domain containing M3)
- ARHGEF28 (Rho guanine nucleotide exchange factor 28)
- DEF8 (differentially expressed in FDCP 8 homolog)
- PRKD3 (protein kinase D3)
- VAV3 (vav guanine nucleotide exchange factor 3)
- PNLIPRP3 (pancreatic lipase related protein 3)
- SLC27A1 (solute carrier family 27 member 1)
- PRKCH (protein kinase C eta)
- ARAF (A-Raf proto-oncogene, serine/threonine kinase)
- RAPGEF2 (Rap guanine nucleotide exchange factor 2)
- TNS2 (tensin 2)
- UNC13C (unc-13 homolog C)
- DGKE (diacylglycerol kinase epsilon)
- ROCK1 (Rho associated coiled-coil containing protein kinase 1)
- PLEKHM1 (pleckstrin homology and RUN domain containing M1)
- CDS1 (CDP-diacylglycerol synthase 1)
- PLPP3 (phospholipid phosphatase 3)
- UNC13B (unc-13 homolog B)
- GMIP (GEM interacting protein)
- KSR1 (kinase suppressor of ras 1)
- PLCG1 (phospholipase C gamma 1)
- CIT (citron rho-interacting serine/threonine kinase)
- DGKQ (diacylglycerol kinase theta)
- DGKB (diacylglycerol kinase beta)
- PRKCQ (protein kinase C theta)
- PNPLA3 (patatin like domain 3, 1-acylglycerol-3-phosphate O-acyltransferase)
- SGMS2 (sphingomyelin synthase 2)
- PLPP1 (phospholipid phosphatase 1)
- ARHGAP29 (Rho GTPase activating protein 29)
- PCYT1A (phosphate cytidylyltransferase 1A, choline)
- LIPF (lipase F, gastric type)
- BRAF (B-Raf proto-oncogene, serine/threonine kinase)
- PLCZ1 (phospholipase C zeta 1)
- MOGAT2 (monoacylglycerol O-acyltransferase 2)
- CDS2 (CDP-diacylglycerol synthase 2)
- AWAT2 (acyl-CoA wax alcohol acyltransferase 2)
- TRPC7 (transient receptor potential cation channel subfamily C member 7)
- LPL (lipoprotein lipase)
- PLCH1 (phospholipase C eta 1)
- MYO9B (myosin IXB)
- DGKD (diacylglycerol kinase delta)
- PRKCD (protein kinase C delta)
- PITPNM1 (phosphatidylinositol transfer protein membrane associated 1)
- DGAT1 (diacylglycerol O-acyltransferase 1)
- RASSF1 (Ras association domain family member 1)
- MOGAT1 (monoacylglycerol O-acyltransferase 1)
- PRKCB (protein kinase C beta)
- PNLIP (pancreatic lipase)
- PLCG2 (phospholipase C gamma 2)
- DGAT2 (diacylglycerol O-acyltransferase 2)
- PRKCE (protein kinase C epsilon)
- PRKD2 (protein kinase D2)
- DGKA (diacylglycerol kinase alpha)
- PLCB1 (phospholipase C beta 1)
- DGKG (diacylglycerol kinase gamma)
- CEL (carboxyl ester lipase)
- TRPC6 (transient receptor potential cation channel subfamily C member 6)
- VAV2 (vav guanine nucleotide exchange factor 2)
- CDIPT (CDP-diacylglycerol--inositol 3-phosphatidyltransferase)
- ARHGEF2 (Rho/Rac guanine nucleotide exchange factor 2)
- PLCE1 (phospholipase C epsilon 1)
- PLCB4 (phospholipase C beta 4)
- PRKCI (protein kinase C iota)
- DAGLB (diacylglycerol lipase beta)
- KSR2 (kinase suppressor of ras 2)
- CDC42BPB (CDC42 binding protein kinase beta)
- AGK (acylglycerol kinase)
- GAL3ST1 (galactose-3-O-sulfotransferase 1)
- PNPLA4 (patatin like domain 4, phospholipase and triacylglycerol lipase)
- UNC13A (unc-13 homolog A)
- PGS1 (phosphatidylglycerophosphate synthase 1)
- MOGAT3 (monoacylglycerol O-acyltransferase 3)
- DAGLA (diacylglycerol lipase alpha)
- DGAT2L6 (diacylglycerol O-acyltransferase 2 like 6)
- PLCB3 (phospholipase C beta 3)
- SGMS1 (sphingomyelin synthase 1)
- PLCH2 (phospholipase C eta 2)
- PNPLA2 (patatin like domain 2, triacylglycerol lipase)
- PLCD3 (phospholipase C delta 3)
